# P4HB

Organism: Homo sapiens
Source: Harmonizome dataset NURSA Protein-Protein Interactions
Set type: interacting protein
Association: protein-protein associations by co-occurrence of proteins in complexes recovered using IP-MS
Measurement: protein complex by immuno-precipitation followed by mass spectrometry

prolyl 4-hydroxylase, beta polypeptide. This gene encodes the beta subunit of prolyl 4-hydroxylase, a highly abundant multifunctional enzyme that belongs to the protein disulfide isomerase family. When present as a tetramer consisting of two alpha and two beta subunits, this enzyme is involved in hydroxylation of prolyl residues in preprocollagen. This enzyme is also a disulfide isomerase containing two thioredoxin domains that catalyze the formation, breakage and rearrangement of disulfide bonds. Other known functions include its ability to act as a chaperone that inhibits aggregation of misfolded proteins in a concentration-dependent manner, its ability to bind thyroid hormone, its role in both the influx and efflux of S-nitrosothiol-bound nitric oxide, and its function as a subunit of the microsomal triglyceride transfer protein complex. [provided by RefSeq, Jul 2008] (NCBI Entrez Gene Database, 5034)

Genes (1):
- P4HA1 (prolyl 4-hydroxylase subunit alpha 1)

Link: http://www.ncbi.nlm.nih.gov/gene/5034
